Organism: Saccharomyces cerevisiae S288C
Source: Saccharomyces Genome Database phenotype annotations

Genes whose perturbation gives this phenotype (20):
- ADE12 (adenylosuccinate synthase): null, classical genetics, 10-fold increase in the levels of ergosterol in the null mutant PMID:40331943
- ARV1 (sterol homeostasis protein ARV1): null, homozygous diploid, 176% relative to wild type PMID:18156287
- BRL1 (Brl1p): conditional, classical genetics, permissive temperature (24°C) PMID:26432634
- BRR6 (Brr6p): conditional, classical genetics, reduced temperature (24°C), 7-fold increase relative to wt PMID:20016074; conditional, classical genetics, reduced temperature (24°C) PMID:26432634
- CAB1 (pantothenate kinase): reduction of function, classical genetics, minimal medium supplemented with 100 μm pantothenic acid | p, significant increased in the levels of ergosterol compared to wt PMID:31409644
- CAJ1 (Caj1p): null, classical genetics, subtle increase in ergosterol content in the null mutant PMID:39289920
- DGA1 (diacylglycerol O-acyltransferase): null, classical genetics, 3-fold increase in ergosterol levels PMID:32058036
- DGK1 (diacylglycerol kinase): overexpression, classical genetics, ~5-fold increase in ergosterol levels PMID:32058036
- ECM22 (Ecm22p): overexpression, classical genetics, overexpression results in ~50% increase in ergosterol levels relative to wt PMID:36380459
- ERG6 (sterol 24-C-methyltransferase): overexpression, classical genetics, ergosterol contain increased to 14.58 times that observed in the wt control PMID:39094860
- MDM10 (Mdm10p): null, classical genetics, ~50% increase in mitochondrial ergosterol levels PMID:23781023
- MDM12 (ERMES complex subunit MDM12): null, classical genetics, ~50% increase in mitochondrial ergosterol levels PMID:23781023
- MGE1 (mitochondrial nucleotide exchange factor MGE1): overexpression, classical genetics PMID:28720726
- MMM1 (ERMES complex subunit MMM1): null, classical genetics, ~50% increase in mitochondrial ergosterol levels PMID:23781023
- OSH6 (oxysterol-binding protein OSH6): null, classical genetics PMID:16156791
- PAH1 (phosphatidate phosphatase PAH1): null, classical genetics, 4-fold increase in ergosterol levels PMID:32058036; null, classical genetics, 3 to 4-fold increase in ergosterol levels PMID:32058036
- PDE2 (3',5'-cyclic-nucleotide phosphodiesterase PDE2): null, classical genetics, heat shock (50°C), ergosterol content almost doubles that found in wt (3.04% vs 1.61%) after heat shock PMID:18629174
- PLC1 (phosphatidylinositol phospholipase C): null, homozygous diploid, 154% relative to wild type PMID:18156287
- PTC1 (type 2C protein phosphatase PTC1): null, homozygous diploid, 150% relative to wild type PMID:18156287
- SPF1 (ion-transporting P-type ATPase SPF1): null, classical genetics, levels of total ergosterol elevated from 2.1 to 3.0 ug PMID:30785834

Phenotype: chemical compound accumulation: increased (ergosterol)
Parent terms: is a chemical compound accumulation: increased
